# aralkylamine N-acetyltransferase activity

Organism: Sus scrofa
Source: Gene Ontology annotations
Aspect: molecular function
Evidence codes: IBA biological aspect of ancestor; IEA electronic annotation

Catalysis of the reaction: a 2-arylethylamine + acetyl-CoA = an N-acetyl-2-arylethylamine + CoA + H+.

Genes annotated directly (1):
- LOC100518330 (serotonin N-acetyltransferase): enables, IEA; IBA

Identifier: GO:0004059
Parent terms: is a N-acetyltransferase activity
